Transcription factor: Gata2 (GATA binding protein 2)
Species: Mus musculus
Database: TransmiR v3, literature

Repressed microRNAs (1):
- mmu-let-7e: spleens CD11bGr1 cells isolated, ChIP; PMID 30221399
